Organism: Homo sapiens
Source: Human Protein Atlas

Genes (116):
ACVRL1, ADGRF5, ADGRL2, ADGRL4, AFAP1L1, ARAP3, ARHGAP29, ARHGAP31, ARHGEF15, ARL13B, BMPR2, BMX, CALCRL, CAV2, CCDC85A, CD93, CDH5, CLEC14A, CNN3, CRIM1, CYYR1, DIPK2B, DOC2B, DOCK4, DOCK9,
ELFN1, EMCN, ENG, EPAS1, ERG, ESAM, ETS1, FGD5, FHL5, GALNT18, GARRE1, GIMAP8, GJA5, GPR4, GRB10, HEG1, HHEX, HIP1, HOXD8, IL3RA, IL6ST, JAG2, KANK3, KAT6A, KDR,
LHX6, LRRC32, LRRC8C, MAP3K6, MMRN2, MRTFB, MYCT1, NEDD4, NOS3, NOTCH4, NOVA2, NR5A2, NUAK1, OSMR, PALM2AKAP2, PALMD, PDE2A, PDGFB, PECAM1, PIK3CA, PLEKHG1, PLPP1, PLVAP, PODXL, PRKCH,
PRXL2C, PTPRB, PTPRG, RABEP1, RAMP3, RAPGEF5, RASAL2, RASGRF2, REV3L, ROBO4, RPGR, RPS6KA3, RUNDC3B, S1PR1, SASH1, SEMA3G, SEMA6B, SH2D3C, SH3GLB1, SHANK3, SHE, SHROOM4, SLC26A2, SNRK, SOX7,
SPARCL1, ST6GALNAC3, STARD8, STEAP4, SWAP70, SYNPO, TACC1, TAL1, TEK, TGFBR2, TIE1, TMEM255B, TMTC1, TSPAN7, VWF, ZNF366

Gene class: Stomach - Endothelial cells (cell type enriched in tissue)
